# adenosquamous

Organism: Homo sapiens
Source: Harmonizome dataset GeneRIF Biological Term Annotations
Set type: biological term
Association: gene-biological term associations from literature-supported statements describing functions of genes
Measurement: association by literature curation

Genes (14):
MUC4 SMAD4 RET KRT5 EGFR KDR TP53 EPCAM UPF1 PDGFRA TP63 KRAS MUC1 MAML2
